GO term: mRNA pseudouridine synthesis
Species: Danio rerio
Database: Gene Ontology annotations
Description: The intramolecular conversion of uridine to pseudouridine in an mRNA molecule.
Identifier: GO:1990481
Synonyms: mRNA pseudouridylation
Parent terms: is a pseudouridine synthesis; is a mRNA modification
Aspect: biological process
Evidence codes: IBA biological aspect of ancestor; ISS sequence or structural similarity

Genes annotated directly (1):
- pus7l (pseudouridine synthase 7 like): involved in, ISS

Genes annotated directly: involved in, IBA (4):
- dkc1 (dyskerin pseudouridine synthase 1)
- pusl1 (pseudouridine synthase like 1)
- trub2 (TruB pseudouridine (psi) synthase family member 2)
- pus1 (pseudouridine synthase 1)
